Phenotype: chemical compound excretion: increased (glutathione) (part 2 of 2)
Species: Saccharomyces cerevisiae S288C
Database: Saccharomyces Genome Database phenotype annotations
Parent terms: is a chemical compound excretion: increased

Genes whose perturbation gives this phenotype, continued:
- OPI8: null, homozygous diploid, systematic mutation set, SD medium, Fold elevation of glutathione excretion: 12 PMID:15509654
- OPT1: null, homozygous diploid, systematic mutation set, SD medium, Fold elevation of glutathione excretion: 3 PMID:15509654
- OXA1: null, homozygous diploid, systematic mutation set, SD medium, Fold elevation of glutathione excretion: 11 PMID:15509654
- PAF1: null, homozygous diploid, systematic mutation set, SD medium, Fold elevation of glutathione excretion: 10 PMID:15509654
- PCL9: null, homozygous diploid, systematic mutation set, SD medium, Fold elevation of glutathione excretion: 2 PMID:15509654
- PDE2: null, homozygous diploid, systematic mutation set, SD medium, Fold elevation of glutathione excretion: 22 PMID:15509654
- PDR12: null, homozygous diploid, systematic mutation set, SD medium, Fold elevation of glutathione excretion: 7 PMID:15509654
- PEP12: null, homozygous diploid, systematic mutation set, SD medium, Fold elevation of glutathione excretion: 21 PMID:15509654
- PEP3: null, homozygous diploid, systematic mutation set, SD medium, Fold elevation of glutathione excretion: 21 PMID:15509654
- PEP7: null, homozygous diploid, systematic mutation set, SD medium, Fold elevation of glutathione excretion: 28 PMID:15509654
- PEP8: null, homozygous diploid, systematic mutation set, SD medium, Fold elevation of glutathione excretion: 7 PMID:15509654
- PET100: null, homozygous diploid, systematic mutation set, SD medium, Fold elevation of glutathione excretion: 11 PMID:15509654
- PET122: null, homozygous diploid, systematic mutation set, SD medium, Fold elevation of glutathione excretion: 9 PMID:15509654
- PET309: null, homozygous diploid, systematic mutation set, SD medium, Fold elevation of glutathione excretion: 2 PMID:15509654
- PET494: null, homozygous diploid, systematic mutation set, SD medium, Fold elevation of glutathione excretion: 10 PMID:15509654
- PFS1: null, homozygous diploid, systematic mutation set, SD medium, Fold elevation of glutathione excretion: 2 PMID:15509654
- PGD1: null, homozygous diploid, systematic mutation set, SD medium, Fold elevation of glutathione excretion: 3 PMID:15509654
- PHO80: null, homozygous diploid, systematic mutation set, SD medium, Fold elevation of glutathione excretion: 4 PMID:15509654
- PKR1: null, homozygous diploid, systematic mutation set, SD medium, Fold elevation of glutathione excretion: 4 PMID:15509654
- PMP3: null, homozygous diploid, systematic mutation set, SD medium, Fold elevation of glutathione excretion: 6 PMID:15509654
- PMR1: null, homozygous diploid, systematic mutation set, SD medium, Fold elevation of glutathione excretion: 8 PMID:15509654
- PRM7: null, homozygous diploid, systematic mutation set, SD medium, Fold elevation of glutathione excretion: 6 PMID:15509654
- PRO1: null, homozygous diploid, systematic mutation set, SD medium, Fold elevation of glutathione excretion: 18 PMID:15509654
- PRS3: null, homozygous diploid, systematic mutation set, SD medium, Fold elevation of glutathione excretion: 8 PMID:15509654
- PSR1: null, homozygous diploid, systematic mutation set, SD medium, Fold elevation of glutathione excretion: 2 PMID:15509654
- PTK2: null, homozygous diploid, systematic mutation set, SD medium, Fold elevation of glutathione excretion: 11 PMID:15509654
- QCR2: null, homozygous diploid, systematic mutation set, SD medium, Fold elevation of glutathione excretion: 7 PMID:15509654
- QCR7: null, homozygous diploid, systematic mutation set, SD medium, Fold elevation of glutathione excretion: 10 PMID:15509654
- QCR8: null, homozygous diploid, systematic mutation set, SD medium, Fold elevation of glutathione excretion: 8 PMID:15509654
- RCI37: null, homozygous diploid, systematic mutation set, SD medium, Fold elevation of glutathione excretion: 12 PMID:15509654
- RMD9: null, homozygous diploid, systematic mutation set, SD medium, Fold elevation of glutathione excretion: 9 PMID:15509654
- RPA12: null, homozygous diploid, systematic mutation set, SD medium, Fold elevation of glutathione excretion: 7 PMID:15509654
- RPL19B: null, homozygous diploid, systematic mutation set, SD medium, Fold elevation of glutathione excretion: 4 PMID:15509654
- RPL21A: null, homozygous diploid, systematic mutation set, SD medium, Fold elevation of glutathione excretion: 4 PMID:15509654
- RPL2B: null, homozygous diploid, systematic mutation set, SD medium, Fold elevation of glutathione excretion: 4 PMID:15509654
- RPL35A (60S ribosomal protein uL29 RPL35A): null, homozygous diploid, systematic mutation set, SD medium, Fold elevation of glutathione excretion: 2 PMID:15509654
- RPS28B (40S ribosomal protein eS28 RPS28B): null, homozygous diploid, systematic mutation set, SD medium, Fold elevation of glutathione excretion: 7 PMID:15509654
- RPS8A: null, homozygous diploid, systematic mutation set, SD medium, Fold elevation of glutathione excretion: 3 PMID:15509654
- RSC2: null, homozygous diploid, systematic mutation set, SD medium, Fold elevation of glutathione excretion: 2 PMID:15509654
- RSM19: null, homozygous diploid, systematic mutation set, SD medium, Fold elevation of glutathione excretion: 4 PMID:15509654
- RSM24: null, homozygous diploid, systematic mutation set, SD medium, Fold elevation of glutathione excretion: 9 PMID:15509654
- RSM25: null, homozygous diploid, systematic mutation set, SD medium, Fold elevation of glutathione excretion: 7 PMID:15509654
- RTC1: null, homozygous diploid, systematic mutation set, SD medium, Fold elevation of glutathione excretion: 7 PMID:15509654
- RTC6: null, homozygous diploid, systematic mutation set, SD medium, Fold elevation of glutathione excretion: 12 PMID:15509654
- RTF1: null, homozygous diploid, systematic mutation set, SD medium, Fold elevation of glutathione excretion: 3 PMID:15509654
- SAC1: null, homozygous diploid, systematic mutation set, SD medium, Fold elevation of glutathione excretion: 3 PMID:15509654
- SCO1: null, homozygous diploid, systematic mutation set, SD medium, Fold elevation of glutathione excretion: 10 PMID:15509654
- SEC4: null, homozygous diploid, systematic mutation set, SD medium, Fold elevation of glutathione excretion: 2 PMID:15509654
- SIN3: null, homozygous diploid, systematic mutation set, SD medium, Fold elevation of glutathione excretion: 7 PMID:15509654
- SLA1: null, homozygous diploid, systematic mutation set, SD medium, Fold elevation of glutathione excretion: 9 PMID:15509654
- SLS1 (Sls1p): null, homozygous diploid, systematic mutation set, SD medium, Fold elevation of glutathione excretion: 4 PMID:15509654
- SLT2: null, homozygous diploid, systematic mutation set, SD medium, Fold elevation of glutathione excretion: 5 PMID:15509654
- SLX8: null, homozygous diploid, systematic mutation set, SD medium, Fold elevation of glutathione excretion: 5 PMID:15509654
- SNF3: null, homozygous diploid, systematic mutation set, SD medium, Fold elevation of glutathione excretion: 2 PMID:15509654
- SNF4: null, homozygous diploid, systematic mutation set, SD medium, Fold elevation of glutathione excretion: 2 PMID:15509654
- SNF5: null, homozygous diploid, systematic mutation set, SD medium, Fold elevation of glutathione excretion: 11 PMID:15509654
- SNF6: null, homozygous diploid, systematic mutation set, SD medium, Fold elevation of glutathione excretion: 3 PMID:15509654
- SNF7: null, homozygous diploid, systematic mutation set, SD medium, Fold elevation of glutathione excretion: 23 PMID:15509654
- SNF8: null, homozygous diploid, systematic mutation set, SD medium, Fold elevation of glutathione excretion: 35 PMID:15509654
- SOH1: null, homozygous diploid, systematic mutation set, SD medium, Fold elevation of glutathione excretion: 3 PMID:15509654
- SOV1: null, homozygous diploid, systematic mutation set, SD medium, Fold elevation of glutathione excretion: 6 PMID:15509654
- SPC72: null, homozygous diploid, systematic mutation set, SD medium, Fold elevation of glutathione excretion: 5 PMID:15509654
- SPF1: null, homozygous diploid, systematic mutation set, SD medium, Fold elevation of glutathione excretion: 3 PMID:15509654
- SRN2: null, homozygous diploid, systematic mutation set, SD medium, Fold elevation of glutathione excretion: 25 PMID:15509654
- SSK1: null, homozygous diploid, systematic mutation set, SD medium, Fold elevation of glutathione excretion: 6 PMID:15509654
- SSQ1: null, homozygous diploid, systematic mutation set, SD medium, Fold elevation of glutathione excretion: 4 PMID:15509654
- STP22: null, homozygous diploid, systematic mutation set, SD medium, Fold elevation of glutathione excretion: 27 PMID:15509654
- STP4: null, homozygous diploid, systematic mutation set, SD medium, Fold elevation of glutathione excretion: 2 PMID:15509654
- SWI3: null, homozygous diploid, systematic mutation set, SD medium, Fold elevation of glutathione excretion: 3 PMID:15509654
- TIF2 (translation initiation factor eIF4A): null, homozygous diploid, systematic mutation set, SD medium, Fold elevation of glutathione excretion: 6 PMID:15509654
- TOS1: null, homozygous diploid, systematic mutation set, SD medium, Fold elevation of glutathione excretion: 2 PMID:15509654
- UBC8: null, homozygous diploid, systematic mutation set, SD medium, Fold elevation of glutathione excretion: 2 PMID:15509654
- UBP3: null, homozygous diploid, systematic mutation set, SD medium, Fold elevation of glutathione excretion: 3 PMID:15509654
- UBP6: null, homozygous diploid, systematic mutation set, SD medium, Fold elevation of glutathione excretion: 18 PMID:15509654
- UMP1: null, homozygous diploid, systematic mutation set, SD medium, Fold elevation of glutathione excretion: 10 PMID:15509654
- UPS1: null, homozygous diploid, systematic mutation set, SD medium, Fold elevation of glutathione excretion: 11 PMID:15509654
- URE2 (glutathione peroxidase): null, homozygous diploid, systematic mutation set, SD medium, Fold elevation of glutathione excretion: 24 PMID:15509654
- URM1: null, homozygous diploid, systematic mutation set, SD medium, Fold elevation of glutathione excretion: 2 PMID:15509654
- VAM3: null, homozygous diploid, systematic mutation set, SD medium, Fold elevation of glutathione excretion: 6 PMID:15509654
- VAM6: null, homozygous diploid, systematic mutation set, SD medium, Fold elevation of glutathione excretion: 5 PMID:15509654
- VAM7: null, homozygous diploid, systematic mutation set, SD medium, Fold elevation of glutathione excretion: 5 PMID:15509654
- VID22: null, homozygous diploid, systematic mutation set, SD medium, Fold elevation of glutathione excretion: 4 PMID:15509654
- VID24 (glucose-induced degradation complex subunit VID24): null, homozygous diploid, systematic mutation set, SD medium, Fold elevation of glutathione excretion: 2 PMID:15509654
- VID28: null, homozygous diploid, systematic mutation set, SD medium, Fold elevation of glutathione excretion: 9 PMID:15509654
- VID30: null, homozygous diploid, systematic mutation set, SD medium, Fold elevation of glutathione excretion: 3 PMID:15509654
- VMA13: null, homozygous diploid, systematic mutation set, SD medium, Fold elevation of glutathione excretion: 2 PMID:15509654
- VMA2: null, homozygous diploid, systematic mutation set, SD medium, Fold elevation of glutathione excretion: 6 PMID:15509654
- VMA4: null, homozygous diploid, systematic mutation set, SD medium, Fold elevation of glutathione excretion: 6 PMID:15509654
- VMA6: null, homozygous diploid, systematic mutation set, SD medium, Fold elevation of glutathione excretion: 6 PMID:15509654
- VPS1: null, homozygous diploid, systematic mutation set, SD medium, Fold elevation of glutathione excretion: 8 PMID:15509654
- VPS13: null, homozygous diploid, systematic mutation set, SD medium, Fold elevation of glutathione excretion: 3 PMID:15509654
- VPS16: null, homozygous diploid, systematic mutation set, SD medium, Fold elevation of glutathione excretion: 2 PMID:15509654
- VPS17: null, homozygous diploid, systematic mutation set, SD medium, Fold elevation of glutathione excretion: 3 PMID:15509654
- VPS20: null, homozygous diploid, systematic mutation set, SD medium, Fold elevation of glutathione excretion: 29 PMID:15509654
- VPS21: null, homozygous diploid, systematic mutation set, SD medium, Fold elevation of glutathione excretion: 9 PMID:15509654
- VPS24: null, homozygous diploid, systematic mutation set, SD medium, Fold elevation of glutathione excretion: 26 PMID:15509654
- VPS25: null, homozygous diploid, systematic mutation set, SD medium, Fold elevation of glutathione excretion: 30 PMID:15509654
- VPS27: null, homozygous diploid, systematic mutation set, SD medium, Fold elevation of glutathione excretion: 34 PMID:15509654
- VPS28: null, homozygous diploid, systematic mutation set, SD medium, Fold elevation of glutathione excretion: 29 PMID:15509654
- VPS29: null, homozygous diploid, systematic mutation set, SD medium, Fold elevation of glutathione excretion: 8 PMID:15509654
- VPS3: null, homozygous diploid, systematic mutation set, SD medium, Fold elevation of glutathione excretion: 16 PMID:15509654
- VPS30: null, homozygous diploid, systematic mutation set, SD medium, Fold elevation of glutathione excretion: 4 PMID:15509654
- VPS33: null, homozygous diploid, systematic mutation set, SD medium, Fold elevation of glutathione excretion: 14 PMID:15509654
- VPS35: null, homozygous diploid, systematic mutation set, SD medium, Fold elevation of glutathione excretion: 19 PMID:15509654
- VPS36: null, homozygous diploid, systematic mutation set, SD medium, Fold elevation of glutathione excretion: 26 PMID:15509654
- VPS38: null, homozygous diploid, systematic mutation set, SD medium, Fold elevation of glutathione excretion: 6 PMID:15509654
- VPS4: null, homozygous diploid, systematic mutation set, SD medium, Fold elevation of glutathione excretion: 12 PMID:15509654
- VPS5: null, homozygous diploid, systematic mutation set, SD medium, Fold elevation of glutathione excretion: 8 PMID:15509654
- VPS52: null, homozygous diploid, systematic mutation set, SD medium, Fold elevation of glutathione excretion: 10 PMID:15509654
- VPS53: null, homozygous diploid, systematic mutation set, SD medium, Fold elevation of glutathione excretion: 13 PMID:15509654
- VPS54: null, homozygous diploid, systematic mutation set, SD medium, Fold elevation of glutathione excretion: 15 PMID:15509654
- VPS60: null, homozygous diploid, systematic mutation set, SD medium, Fold elevation of glutathione excretion: 19 PMID:15509654
- VPS63 (Vps63p): null, homozygous diploid, systematic mutation set, SD medium, Fold elevation of glutathione excretion: 4 PMID:15509654
- VPS64: null, homozygous diploid, systematic mutation set, SD medium, Fold elevation of glutathione excretion: 3 PMID:15509654
- VPS65: null, homozygous diploid, systematic mutation set, SD medium, Fold elevation of glutathione excretion: 12 PMID:15509654
- VPS8: null, homozygous diploid, systematic mutation set, SD medium, Fold elevation of glutathione excretion: 7 PMID:15509654
- VPS9: null, homozygous diploid, systematic mutation set, SD medium, Fold elevation of glutathione excretion: 2 PMID:15509654
- WHI2: null, homozygous diploid, systematic mutation set, SD medium, Fold elevation of glutathione excretion: 4 PMID:15509654
- YBL100C: null, homozygous diploid, systematic mutation set, SD medium, Fold elevation of glutathione excretion: 8 PMID:15509654
- YBR220C: null, homozygous diploid, systematic mutation set, SD medium, Fold elevation of glutathione excretion: 7 PMID:15509654
- YCL007C: null, homozygous diploid, systematic mutation set, SD medium, Fold elevation of glutathione excretion: 7 PMID:15509654
- YDL023C: null, homozygous diploid, systematic mutation set, SD medium, Fold elevation of glutathione excretion: 5 PMID:15509654
- YDR230W: null, homozygous diploid, systematic mutation set, SD medium, Fold elevation of glutathione excretion: 3 PMID:15509654
- YET3: null, homozygous diploid, systematic mutation set, SD medium, Fold elevation of glutathione excretion: 2 PMID:15509654
- YIA6: null, homozygous diploid, systematic mutation set, SD medium, Fold elevation of glutathione excretion: 6 PMID:15509654
- YIL092W: null, homozygous diploid, systematic mutation set, SD medium, Fold elevation of glutathione excretion: 3 PMID:15509654
- YIM2: null, homozygous diploid, systematic mutation set, SD medium, Fold elevation of glutathione excretion: 7 PMID:15509654
- YLR257W: null, homozygous diploid, systematic mutation set, SD medium, Fold elevation of glutathione excretion: 4 PMID:15509654
- YNL296W: null, homozygous diploid, systematic mutation set, SD medium, Fold elevation of glutathione excretion: 5 PMID:15509654
- YOL050C: null, homozygous diploid, systematic mutation set, SD medium, Fold elevation of glutathione excretion: 4 PMID:15509654
- YPR099C: null, homozygous diploid, systematic mutation set, SD medium, Fold elevation of glutathione excretion: 12 PMID:15509654
- YPT6: null, homozygous diploid, systematic mutation set, SD medium, Fold elevation of glutathione excretion: 3 PMID:15509654
- YPT7 (Rab family GTPase YPT7): null, homozygous diploid, systematic mutation set, SD medium, Fold elevation of glutathione excretion: 13 PMID:15509654
- YTA6: null, homozygous diploid, systematic mutation set, SD medium, Fold elevation of glutathione excretion: 11 PMID:15509654
- ZAP1: null, homozygous diploid, systematic mutation set, SD medium, Fold elevation of glutathione excretion: 5 PMID:15509654
